Relations of Homo sapiens P2RX2 in curated interaction databases, through Pathway Commons

P2RX2 interacts with ADGRF1 (BioGRID) [PMID 33961781]; ADPGK (BioGRID) [PMID 33961781]; AGPAT1 (BioGRID) [PMID 33961781]; AMY1A (BioGRID) [PMID 33961781]; AMY1B (BioGRID) [PMID 33961781]; AMY1C (BioGRID) [PMID 33961781]; ASIC1 (BioGRID) [PMID 33961781]; ATP13A3 (BioGRID) [PMID 33961781]; ATP1A3 (BioGRID) [PMID 33961781]; ATP2C1 (BioGRID) [PMID 33961781]; C1QL1 (IntAct/BioGRID) [PMID 28514442, 33961781]; C1QL4 (BioGRID) [PMID 33961781]; CANX (IntAct/BioGRID) [PMID 28514442, 33961781]; CCDC47 (BioGRID) [PMID 33961781]; CHID1 (BioGRID) [PMID 33961781]; CHRNA3 (BioGRID) [PMID 26801076]; CHRNA4 (BioGRID) [PMID 26801076]; CHRNA5 (BioGRID) [PMID 33961781]; CHRNB2 (BioGRID) [PMID 26801076]; CLPTM1 (BioGRID) [PMID 33961781]; CLSTN1 (BioGRID) [PMID 33961781]; CLSTN3 (BioGRID) [PMID 33961781]; D2HGDH (IntAct/BioGRID) [PMID 28514442]; DGCR2 (BioGRID) [PMID 33961781]; DSTYK (IntAct/BioGRID) [PMID 28514442, 33961781].
P2RX2 interacts with EIF2AK3 (IntAct/BioGRID) [PMID 28514442, 33961781]; EPHB4 (IntAct/BioGRID) [PMID 28514442, 33961781]; EVI5L (IntAct/BioGRID) [PMID 28514442, 33961781]; F3 (BioGRID) [PMID 33961781]; FIRRM (BioGRID) [PMID 33961781]; FKBP7 (IntAct/BioGRID) [PMID 28514442, 33961781]; FNTB (BioGRID) [PMID 33961781]; GABRR1 (HPRD) [PMID 14660627]; GALNT11 (IntAct/BioGRID) [PMID 28514442, 33961781]; GLB1L2 (BioGRID) [PMID 33961781]; GPN3 (BioGRID) [PMID 33961781]; GXYLT1 (IntAct/BioGRID) [PMID 28514442, 33961781]; HEATR1 (BioGRID) [PMID 33961781]; HFE (BioGRID) [PMID 33961781]; HS2ST1 (IntAct/BioGRID) [PMID 28514442, 33961781]; HSPA5 (BioGRID) [PMID 33961781]; ITPRIP (BioGRID) [PMID 33961781]; JAG2 (BioGRID) [PMID 33961781]; KIAA1586 (IntAct/BioGRID) [PMID 28514442, 33961781]; LDLR (BioGRID) [PMID 33961781]; LRP11 (IntAct/BioGRID) [PMID 28514442, 33961781]; LRP6 (BioGRID) [PMID 33961781]; METTL9 (BioGRID) [PMID 33961781]; NOMO1 (BioGRID) [PMID 33961781]; P2RX1 (HPRD) [PMID 15313628].
P2RX2 interacts with P2RX3 (HPRD) [PMID 7566120]; PIGK (BioGRID) [PMID 33961781]; PTDSS2 (BioGRID) [PMID 33961781]; PVR (BioGRID) [PMID 33961781]; SGCB (BioGRID) [PMID 33961781]; SLC25A19 (BioGRID) [PMID 33961781]; SLC25A46 (IntAct/BioGRID) [PMID 28514442]; SLC26A6 (IntAct/BioGRID) [PMID 28514442]; SLC39A6 (BioGRID) [PMID 33961781]; SPPL3 (IntAct/BioGRID) [PMID 28514442, 33961781]; ST14 (BioGRID) [PMID 33961781]; STARD3 (IntAct/BioGRID) [PMID 28514442, 33961781]; TFB2M (BioGRID) [PMID 33961781]; TMEM131L (BioGRID) [PMID 33961781]; TMEM259 (BioGRID) [PMID 33961781]; TMX3 (BioGRID) [PMID 33961781]; TUBB3 (IntAct/BioGRID) [PMID 28514442, 33961781]; TUBB8 (IntAct/BioGRID) [PMID 28514442, 33961781]; WDFY3 (IntAct/BioGRID) [PMID 28514442, 33961781]; WFS1 (IntAct/BioGRID) [PMID 28514442, 33961781]; ZNG1A (BioGRID) [PMID 33961781].